Organism: Homo sapiens
Source: Enrichr library Virus-Host PPI P-HIPSTer 2020
Set type: human proteins that interact, or are predicted to interact, with a virus or viral protein
Resource: http://phipster.org/

Genes (19):
YWHAH, YWHAB, MXRA8, ESR1, SFN, YWHAE, VPREB3, YWHAG, YWHAZ, VCAM1, GRB2, CD8B, IGSF9, TRGV3, SIRPB2, YWHAQ, VSTM2B, CTLA4, FN1

Set: Molluscum contagiosum virus subtype 1 MC016L (gene: MC016L)
